L3MBTL1 (L3MBTL histone methyl-lysine binding protein 1)
Homo sapiens, ChEA3 tissue library, heart

Content: genes co-expressed with the factor in samples of this tissue

Co-expressed genes (300):
AP000347.2, TPCN2, USP10, CLUHP3, MAPKBP1, ZNF154, GTF2IP20, ZKSCAN7, ARMCX4, CLCN6, NUMA1, ARMH4, DET1, ZNF629, PCGF3, DOC2GP, SSPOP, RAD52, WWOX, RP11-33B1.1, DIS3L2, RBM4B, INTS3, RRP7BP, METTL17,
AGAP4, AC010980.2, TRIM17, CROCCP2, PRR4, ABCC6, FAM86B1, NBPF1, EIF4ENIF1, ANKEF1, BMS1P1, LRRC37BP1, DTNB, ZNF549, CSNK2A1, AFG3L1P, ZNF211, CCDC33, SUZ12P1, SIAH1, JRK, IFT38, PRKAB1, SLC22A20P, UBE2Q2P2,
YAP1, MRPS31P5, ZC3H12B, ING5, POLR1HASP, CFAP44, SDHAP1, SEMA4G, SLC13A4, GTF2IP12, FGF11, GPR162, TBC1D26, EDRF1, DFFB, MCM3AP, ST7, SLC71A3P, ADCY10P1, GFOD3P, ZNF529, RP11-384K6.6, KCNN2, ACSF3, ZNF710,
NBPF11, LRRC74BNL, PARG, BPHL, ALOX12P2, SYNE4, CDC14A, RP11-345P4.6, NBPF12, MLEC, ATP6AP1L, ZNF778, AGAP9, POMT1, FHOD3, RP11-308D16.2, SLC37A4, DCP1A, KIF27, ZNF337, PDPK1, ANGEL1, DFFA, CSPG4P10, IFT70A,
CECR7, PEX1, RP11-274B21.2, VPS52, FAM153B, USP3, ZNF518A, ZNF718, DTWD1, CHST6, SLX4, HLA-L, RP13-726E6.2, ZNF19, CRAMP1, ZBTB35, NARS2, RP3-449O17.1, IQANK1, WDR89, PDPR, CCDC150P1, NCBP3, SMIM10L2A, MTA1,
PHKG2, NFATC3, SMIM8, GPATCH2L, GTF2IP7, HNRNPU, MAGI2, SAXO2, ENPP7P1, ITFG2, KHDRBS2, CHMP1B2P, CICP14, TAC4, HAUS5, RP11-646I6.3, NUTM2D, SENP8, ZNF550, CCDC148, RBFA, CIBAR1, FANCC, NBPF8, GUSBP2,
AP4B1, PDPK2P, RP11-252A24.2, ZNF761, ZRANB1, CA5B, MRPS6, SRGAP3, RP11-504P24.3, LINC02210, RP1-274L7.4, FAM13A, SLC35F4, SHISAL2A, CAPS2, DONSON, SNX18P3, KLRA1P, FTCD, SMIM10L2B, SELENON, CSPG4P11, RP1-283E3.4, FAM135B, HMGN2P46,
HSD17B2, FER1L5, CCDC200, RBBP4P1, FAM227A, ZC3H10, BRI3BP, BMS1, SPDYE6, FAM186A, ZNF273, RAB40A, PDP2, PDXDC1, RCL1, HYDIN, SLC47A1, ZFTA, FBXO25, KCNB1, INSL6, HSPA14, DISC1, IFT70B, FABP7,
RRN3P1, ZNF174, AP000304.12, THUMPD3, RP11-1277A3.2, DYRK2, ODF2, TCTN2, ZNF322, KIF28P, RP11-206L10.2, ERVK3-1, AGAP6, LRRC37B, TNFRSF13C, ZNRF2P2, SLC9A3, STRIP1, PARGP1, KAZN, SLC12A5, MROH1, RP11-1023L17.1, IK, CASP8AP2,
SPDYE5, CFAP92, CHRNA5, AGAP1, SPECC1L-ADORA2A, ZNF385C, DGCR5, ALKBH6, ZFAT, FSTL4, ORAI3, ZNF316, RBM19, ZNF256, GPR61, GANC, BMS1P2, ZSCAN32, CDC14B, RCAN3, GOLGA2P10, RHEX, SLC44A3-AS1, SHQ1, AC006116.20,
ZNF512, ATXN7L3B, DHX57, ACTG1P10, BMS1P4, GUSBP1, RP11-507M3.1, CATSPERB, BAGE2, FAM86B3P, TIRAP, MCPH1, MUC20, CPT2, RASA4CP, AC025335.1, BMS1P17, AF011889.5, VDAC1P8, ZNF816, GBP6, AC002429.5, CCT6A3P, IQCH, SORD2P,
ANKFY1, L3MBTL2, SCIMP, OBI1, CTD-2554C21.2, TRAF3IP3, HAUS2, PGCKA1, SUGT1, LMNTD2, UHRF2P1, RP11-465B22.3, LINC00680, NUDT3, CERS6, ITPRID1, RP11-226E21.4, PHKA2, ZNF133, DYNAP, ARIH2, SLC30A5, FAM53C, CHKA, SMAD1
